# negative regulation of type B pancreatic cell proliferation

Organism: Mus musculus
Source: Gene Ontology annotations
Aspect: biological process
Evidence codes: IMP mutant phenotype

Any process that stops, prevents or reduces the frequency, rate or extent of type B pancreatic cell proliferation.

Genes annotated directly (2):
- Nupr1 (nuclear protein transcription regulator 1): involved in, IMP PMID:23900510
- Wdr13 (WD repeat domain 13): acts upstream of or within, IMP (occurs in type B pancreatic cell) PMID:22715406

Identifier: GO:1904691
Synonyms: down regulation of pancreatic B cell proliferation; down regulation of pancreatic beta cell proliferation; down regulation of type B pancreatic cell proliferation; down-regulation of pancreatic B cell proliferation; down-regulation of pancreatic beta cell proliferation; down-regulation of type B pancreatic cell proliferation
Parent terms: is a negative regulation of epithelial cell proliferation; is a regulation of type B pancreatic cell proliferation
Regulates: negatively regulates type B pancreatic cell proliferation
